GO term: bicellular tight junction
Species: Bos taurus
Database: Gene Ontology annotations
Description: An occluding cell-cell junction that is composed of a branching network of sealing strands that completely encircles the apical end of each cell in an epithelial sheet; the outer leaflets of the two interacting plasma membranes are seen to be tightly apposed where sealing strands are present. Each sealing strand is composed of a long row of transmembrane adhesion proteins embedded in each of the two interacting plasma membranes.
Identifier: GO:0005923
Synonyms: zonula occludens
Parent terms: is a tight junction; part of apical junction complex
Aspect: cellular component
Evidence codes: IBA biological aspect of ancestor; IDA direct assay; IEA electronic annotation; ISS sequence or structural similarity

Genes annotated directly (9):
- TACSTD2 (tumor associated calcium signal transducer 2): is active in, IBA
- CLDN4 (claudin 4): is active in, IBA | located in, IEA; ISS; ISS (part of bile canaliculus; part of liver)
- RAB13 (RAB13, member RAS oncogene family): located in, IEA; ISS
- TBCD (tubulin folding cofactor D): located in, IDA PMID:17704193; IEA
- POPDC3 (popeye domain cAMP effector 3): is active in, IBA
- ACTN1 (actinin alpha 1): located in, ISS
- ANK3 (ankyrin 3): colocalizes with, IEA
- CLDN5 (claudin 5): located in, IDA PMID:19065317; IEA | is active in, IBA
- OCEL1 (occludin/ELL domain containing 1): is active in, IBA

Genes annotated directly: located in, IEA (58):
- CLDN8 (claudin 8)
- GSG1L2 (GSG1 like 2)
- FRMD4B (FERM domain containing 4B)
- ASH1L (ASH1 like histone lysine methyltransferase)
- CLDN9 (claudin 9)
- ECT2 (epithelial cell transforming 2)
- CCDC85C (coiled-coil domain containing 85C)
- LIN7A (lin-7 homolog A, crumbs cell polarity complex component)
- ARHGEF2 (Rho/Rac guanine nucleotide exchange factor 2)
- PARD6A (par-6 family cell polarity regulator alpha)
- VASP (vasodilator stimulated phosphoprotein)
- WNK4 (WNK lysine deficient protein kinase 4)
- RIGI (RNA sensor RIG-I)
- NPHP1 (nephrocystin 1)
- OCLN (occludin)
- VAPA (VAMP associated protein A)
- YAP1 (Yes1 associated transcriptional regulator)
- PARD3B (par-3 family cell polarity regulator beta)
- SH3BP1 (SH3 domain binding protein 1)
- PATJ (PATJ crumbs cell polarity complex component)
- RPGRIP1L (RPGRIP1 like)
- MAGI1 (membrane associated guanylate kinase, WW and PDZ domain containing 1)
- MAGI3 (membrane associated guanylate kinase, WW and PDZ domain containing 3)
- LIN7B (lin-7 homolog B, crumbs cell polarity complex component)
- CLDN12 (claudin 12)
- MXRA8 (matrix remodeling associated 8)
- CLMP (CXADR like membrane protein)
- CGN (cingulin)
- TJP1 (tight junction protein 1)
- JAML (junction adhesion molecule like)
- ILDR1 (immunoglobulin like domain containing receptor 1)
- MAGI2 (membrane associated guanylate kinase, WW and PDZ domain containing 2)
- LIN7C (lin-7 homolog C, crumbs cell polarity complex component)
- A0A3Q1M3R3
- FZD5 (frizzled class receptor 5)
- RAP2C (RAP2C, member of RAS oncogene family)
- MARVELD2 (MARVEL domain containing 2)
- EPPK1 (epiplakin 1)
- STRN (striatin)
- PARD3 (par-3 family cell polarity regulator)
- CLDN20 (claudin 20)
- MPDZ (multiple PDZ domain crumbs cell polarity complex component)
- WNK3 (WNK lysine deficient protein kinase 3)
- PALS1 (protein associated with LIN7 1, MAGUK p55 family member)
- LSR (lipolysis stimulated lipoprotein receptor)
- PDCD6IP (programmed cell death 6 interacting protein)
- CLDN17 (claudin 17)
- ARHGAP17 (Rho GTPase activating protein 17)
- PARD6B (par-6 family cell polarity regulator beta)
- POPDC1 (popeye domain cAMP effector 1)
- WWTR1 (WW domain containing transcription regulator 1)
- MPP7 (MAGUK p55 scaffold protein 7)
- UBN1 (ubinuclein 1)
- TGFBR1 (transforming growth factor beta receptor 1)
- TRAF4 (TNF receptor associated factor 4)
- ILDR2 (immunoglobulin like domain containing receptor 2)
- CYTH1 (cytohesin 1)
- SYMPK (symplekin scaffold protein)

Genes annotated directly: is active in, IBA | located in, IEA (20):
- AMOT (angiomotin)
- AMOTL1 (angiomotin like 1)
- CDH5 (cadherin 5)
- CGNL1 (cingulin like 1)
- CLDN10 (claudin 10)
- CLDN14 (claudin 14)
- CLDN18 (claudin 18)
- CLDN19 (claudin 19)
- CLDN23 (claudin 23)
- CLDN25 (claudin 25)
- CLDN34 (claudin 34)
- CLDN6 (claudin 6)
- CXADR (CXADR Ig-like cell adhesion molecule)
- E1BHK4
- F11R (F11 receptor)
- FRMD4A (FERM domain containing 4A)
- IGSF5 (immunoglobulin superfamily member 5)
- LOC112444630 (putative claudin-24)
- TJP2 (tight junction protein 2)
- TJP3 (tight junction protein 3)

Genes annotated directly: located in, IEA | is active in, IBA (4):
CLDN11, CLDN7, AMOTL2, CLDN15

Genes annotated directly: is active in, IBA | located in, IEA; ISS (5):
- EPCAM (epithelial cell adhesion molecule)
- CLDN3 (claudin 3)
- CLDN1 (claudin 1)
- CLDN16 (claudin 16)
- CLDN2 (claudin 2)
